Organism: Bos taurus
Source: Gene Ontology annotations
Aspect: cellular component
Evidence codes: IBA biological aspect of ancestor; IEA electronic annotation; ISA sequence alignment; ISS sequence or structural similarity

Genes annotated directly (9):
- STX1A (syntaxin 1A): colocalizes with, ISS
- KCNIP3: part of, IBA; IEA; ISS
- DPP6 (dipeptidyl peptidase like 6): part of, ISS; IBA; IEA
- VAMP2 (vesicle associated membrane protein 2): colocalizes with, ISS
- KCNA4: part of, IEA; IBA; ISS
- KCNB2: part of, IEA; ISS; IBA
- KCNQ3: part of, ISS; IBA; IEA
- KCNMA1: part of, ISA PMID:8973172
- KCNH1: part of, ISS; IBA; IEA

Genes annotated directly: part of, IEA (20):
AKAP9 CALM2 CNTNAP2 DPP10 KCNA1 KCNA3 KCNC2 KCNC4 KCND3 KCNF1 KCNG2 KCNH2 KCNJ2 KCNJ3 KCNJ5 KCNMB2 KCNQ1 KCNQ2 KCNS3 LRRC26

Genes annotated directly: part of, IBA (6):
KCNAB1 KCNAB2 KCNIP4 KCNMB1 KCNQ4 LRRC38

Genes annotated directly: part of, IEA; IBA (17):
KCNB1 KCNA10 KCNC1 KCND1 KCNV2 KCNC3 KCNV1 KCNS2 KCNA6 KCND2 KCNG1 KCNA5 KCNA2 KCNS1 KCNA7 KCNG3 KCNG4

Genes annotated directly: part of, IBA; IEA (4):
KCNH5, LRRC55, KCNMB4, KCNQ5

Further genes annotated to more specific terms (5):
- HCN1
- HCN4
- KCNJ9
- HCN3
- HCN2

GO term: voltage-gated potassium channel complex
A protein complex that forms a transmembrane channel through which potassium ions may cross a cell membrane in response to changes in membrane potential.
Identifier: GO:0008076
Synonyms: voltage gated potassium channel complex; voltage-dependent potassium channel complex; voltage-sensitive potassium channel complex
Parent terms: is a potassium channel complex; is a plasma membrane protein complex
Child terms with annotated genes: HCN channel complex (4); inward rectifier potassium channel complex (4)
